# 18464117-Table3

Organism: Homo sapiens
Source: Harmonizome dataset GeneSigDB Published Gene Signatures
Set type: PubMedID
Association: gene-PubMedID associations by PubMedID of publication reporting gene signature
Measurement: association by data aggregation

Genes (16):
CD37, HLA-DPB1, HLA-DQB1, HLA-DQA1, FCGR2A, CD40, IL2RB, HLA-DRB1, CD1C, CD53, CD83, CD44, CD79B, CD86, HLA-DPA1, TLR3

Study: PMID:18464117
Link: http://genesigdb.org/genesigdb/signaturedetail.jsp?signatureId=18464117-Table3
